Organism: Mus musculus
Source: miEAA, miRPathDB GO Biological process mature

microRNAs (6):
- mmu-miR-151-3p
- mmu-miR-1960
- mmu-miR-206-3p
- mmu-miR-378a-3p
- mmu-miR-378b
- mmu-miR-463-3p

microRNA set: regulation of protein transport
